Organism: Mus musculus
Source: Enrichr library MGI Mammalian Phenotype 2017
Set type: genes associated with a phenotype

Genes (36):
Htr3b, Jarid2, Hc, Hspb1, Dnajb3, Esr2, Sim1, Stc2, Loxl1, Pomc, Gcg, Ino80, Zfp14, Fgf21, Il1r1, Bzw2, Fgl1, Kdm4b, Npr3, Prokr1, Txndc2, Tnf, Socs2, a, Mc4r,
Zhx3, Rasa1, Cbx7, Sqstm1, Ca7, Rdh16, Lep, Cep19, Cpe, Col1a1, Lta

Gene set: MP:0001257 increased body length
